Organism: Xenopus tropicalis
Source: Alliance of Genome Resources disease annotations
Evidence codes: IEA electronic annotation

Associated genes (1):
- dnaaf1 (dynein axonemal assembly factor 1): implicated via orthology, IEA based on dnaaf1 (Dre)

Disease: testicular germ cell cancer
A testicular cancer that has material basis in germ cells.
Identifier: DOID:5557
Synonyms: germ cell tumor of testis; malignant testicular germ cell neoplasm
Parent terms: is a germ cell cancer; is a testicular cancer
